# histamine biosynthesis

Organism: Homo sapiens
Source: HumanCyc, ConsensusPathDB

Genes (1):
- HDC (histidine decarboxylase)
